# ZNF729 (zinc finger protein 729)

Organism: Homo sapiens
Source: ChEA3 tissue library, all tissues
Content: genes co-expressed with the factor in samples of this tissue

Co-expressed genes (300):
RP1-59B16.1, COX20P1, NLRP7, FGF4, NPM1P52, ALPG, NLRP2, AC005014.5, NANOGP8, LY6G5C, PDCL2, RP11-366M4.2, DNMT3L, STMND1, ZNF676, RPL5P10, RP11-265D19.6, RP11-605P22.1, LLNLR-304A6.2, CCDC127, IHO1, KRT18P39, ZNF728, HOXA1, B3GALT6,
VENTX, VN1R87P, PSG10P, TPTEP1, DPPA2, GPR31, KHDC1L, PSTK, NANOG, ZNF716, RP11-277E18.2, RP11-115A14.1, DRD3, INTS8, ABC13-47656900H15.1, RPS26P43, SPINK9, ZNF208, RPH3AL, PAOX, RPL13AP2, FBXO30, GDF3, VCY, VCY1B,
ZBTB8A, PIK3C3, ZNF175, AP1B1P1, OPA3, GTF2IP7, AC016700.4, ZFP57, AC019109.1, TRIML2, ZFP42, TBC1D8B, DCAF4, RP11-545A16.3, DGAT2, STAB2, ANKRD20A8P, ZNF554, ARGFX, KLRG2, PARD6G, BRDT, WDPCP, RP11-565P22.6, DHODH,
COQ6, CEACAMP3, ZNF766, DCAF4L2, FOXI3, HSPBAP1, ZNF471, RP11-307A17.2, SEC63, KHDC3L, RAET1G, FAM151A, TRIM60, USP28, CH507-9B2.2, GIP, AC007041.2, PNPT1, PRDM14, ATP1A4, RP11-956J14.2, TINCR, SOX15, ZNF445, SLC52A1,
RTP3, PTMAP2, DNAJC15, RPSAP66, HDGFL1, PSORS1C2, ZNF320, GCFC2, FOXR1, ZRSR2, CFAP97D1, DPPA5, VSIG10, HYAL4, NANOGP1, RPA2, AC010287.1, PAFAH2, FAM162B, NODAL, RP11-77K12.7, SPMAP2, SLC24A1, A4GALT, ABCC9,
SLC68A1, MRS2, TCF23, TSLIG1, ZNF486, SNRNP40, HORMAD1, SHPK, MAGEB1, ABHD12B, KLF17, RP11-611O2.2, PRDX1, BEX5, STRC, SHC1P2, MCTP1, ZNF70, SMAGP, ZNF626, CEACAM8, BCAS4, CDKL5, CYP27C1, C6orf141,
DNAAF10, CNR2, TUBD1, HTR7P1, ELAVL4, ALKBH6, MARCHF6, PRAMEF18, NDUFAB1, MTND2P26, OR4F3, PKD1L2, RP11-638I8.1, RAB15, CTC-359D24.3, C12orf56, ANKRD46, POLR3K, BLMH, FRAT2, TTBK2, PCDHA10, AC136612.1, DUXA, QNG1,
PLCXD1, CXADRP2, ZNF99, KLHL2, CDHR1, ZNF534, RP11-390M11.1, UBE2E2, RP11-288H12.3, ZNF849P, CCNE1, EXOSC8, FBXO36, RP11-492I2.1, ZNF257, CTC-260E6.9, ORC1, RP11-483G21.3, B3GNT7, PAFAH1B2, LDHBP1, RP11-88I21.1, ZNF600, CCDC150, LSM12,
SET, PYY2, LIM2, TMEM68, NEK3, ZNF91, GTF2IP1, RP11-153I24.5, TRIM61, PRAMEF19, ZNF675, RP13-130D24.1, DCPH1, CTD-2369P2.10, ZNF470, HSPE1P10, LUZP4, TRIM6, EBPL, OAZ2, ACOXL, ZNF680, BX842568.2, PDPN, PDCL3,
GET1P1, HMGB3, FAM86B3P, ZNF98, UTF1, RP11-680L20.1, VN1R51P, CHEK2, MAEL, DFFA, RP11-208P4.1, ZNF100, NMUR2, CTB-25J19.1, RPL23AP87, MBD3L2, EIF2B2, POLN, ORC6, MAJIN, TET1, TP53TG3B, CTD-2036J7.1, TADA2A, PRAMEF4,
ZNF727, NANOS3, ORC3, KIF25, FNBP1P1, FAM234B, TFAP2C, GPHA2, PHKA1, TMEM192, RP11-359H18.2, COL28A1, HSP90AB7P, MTA3, AK4, SLC66A3, CGB3, SPMIP9, IGHVII-23-1, C9orf85, RP11-52B19.1, IFT20, ZNF487, RND2, SDAD1P2,
ZNF525, ZSCAN5B, LRTOMT, SHISAL2B, KPNA5, LTN1, PRAMEF25, PDCD2L, KLHL33, C4orf51, RP11-544M22.13, P2RX5-TAX1BP3, CRX, POU5F1, FOXH1, EIF4E, FBXL20, ASRGL1, AC087163.2, MBD3L3, ZNF200, RPAIN, BIK, SH3RF1, RP11-51L5.7
